GO term: cellular response to glucose stimulus
Species: Gallus gallus
Database: Gene Ontology annotations
Description: Any process that results in a change in state or activity of a cell (in terms of movement, secretion, enzyme production, gene expression, etc.) as a result of a glucose stimulus.
Identifier: GO:0071333
Parent terms: is a intracellular glucose homeostasis; is a response to glucose; is a cellular response to hexose stimulus
Child terms with annotated genes: glucose mediated signaling pathway (2); insulin secretion involved in cellular response to glucose stimulus (5)
Aspect: biological process
Evidence codes: IBA biological aspect of ancestor; IDA direct assay; IEA electronic annotation

Genes annotated directly (3):
- IGF1R (insulin like growth factor 1 receptor): involved in, IBA
- PCK1 (phosphoenolpyruvate carboxykinase 1): involved in, IDA PMID:2918403; IBA; IEA
- PCK2 (phosphoenolpyruvate carboxykinase 2, mitochondrial): involved in, IBA

Genes annotated directly: involved in, IEA (11):
CYP7A1, ERN1, LIN28A, A0A8V0XY91, RACK1, PRKAA2, SLC12A7, OGT, TRA2B, RPTOR, GPER1

Further genes annotated to more specific terms (7):
FSHB FSHR MLXIPL PTPRN RAB11FIP2 SELENOT USF1
